Phenotype: neural crest cell differentiation
Species: Danio rerio
Database: ZFIN single-gene phenotypes, by affected structure or process
Description: The process in which a relatively unspecialized cell acquires specialized features of a neural crest cell.
Identifier: GO:0014033
Parent terms: is a mesenchymal cell differentiation; is a stem cell differentiation
Child terms with annotated genes: neural crest cell development (90); neural crest cell fate commitment (2); cardiac neural crest cell differentiation involved in heart development (2)
Aspect: biological process

Genes whose perturbation gives this phenotype (7):
- mir1-1 (microRNA 1-1): (decreased process quality) mir1-1<zf3464/zf3464> (TU) ZDB-PUB-210309-7
- zic2b (zic family member 2 (odd-paired homolog, Drosophila) b): (decreased process quality) WT + MO2-zic2b ZDB-PUB-130610-54
- snw1 (SNW domain containing 1): (disrupted) WT + MO1-snw1 ZDB-PUB-110317-8
- pknox1.2 (pbx/knotted 1 homeobox 1.2): (process quality) WT + MO1-pknox1.2 ZDB-PUB-100504-7
- wdr43 (WD repeat domain 43): (decreased process quality) wdr43<tft001/tft001> ZDB-PUB-140410-25
- wnt8a (wingless-type MMTV integration site family, member 8a): (disrupted) WT + MO1-wnt8a ZDB-PUB-100806-22
- satb2 (SATB homeobox 2): (decreased process quality) satb2<svn1/svn1> ZDB-PUB-211022-41

Further genes annotated to more specific terms (89):
adarb1a, alx1, arl6ip1, atp6v0a1a, bmp2b, bmp5, capzb, cdx4, chd7, col18a1a, colec11, coro1ca, crispld2, ctr9, cxcl12a, cxcr4b, dhrs9, disc1, dmxl2, erbb2, erbb3b, faf1, fbxo5, fosab, foxi1,
fscn1a, fto, fut8a, glrx2, gria2a, hand2, hdac4, hif1ab, ip6k2a, kitlga, lbh, lbx2, lef1, leo1, masp1, med13b, meis3, mir140, mitfa, mmp17b, mych, notch1a, nrarpa, nusap1, ocrl,
olfm2a, optn, ovol1a, pak1, pard3ab, parp3, pax3a, pbx4, pdgfaa, pdgfra, plod3, pnn, pnpo, polr1a, polr1c, prickle1a, prickle1b, psen1, psen2, ptpn11a, radil, rax, rcc2, reck, ret,
rtf1, sdc4, sh3pxd2aa, sox10, sox19b, sox32, specc1, tdgf1, tfap2a, ttc8, wdr11, wnt9a, zeb2b, zic2a
